Organism: Mus musculus
Source: miEAA, miRTarBase mature

microRNAs (1):
mmu-miR-335-3p

microRNA set: Fpr2
